microRNA set: 4930563E22Rik
Species: Mus musculus
Database: miEAA, miRTarBase mature

microRNAs (15):
mmu-miR-470-5p mmu-miR-3085-3p mmu-miR-465c-5p mmu-miR-664-3p mmu-miR-181c-5p mmu-miR-432 mmu-miR-181b-5p mmu-miR-465a-5p mmu-miR-1298-5p mmu-miR-3064-5p mmu-miR-181a-5p mmu-miR-465b-5p mmu-miR-181d-5p mmu-miR-344b-3p mmu-miR-490-3p
